GO term: positive regulation of autophagy in response to ER overload
Species: Mus musculus
Database: Gene Ontology annotations
Description: The process in which the accumulation of misfolded proteins in the endoplasmic reticulum triggers a response that positively regulates autophagy.
Identifier: GO:0034263
Synonyms: autophagy in response to endoplasmic reticulum overload; autophagy in response to ER stress
Parent terms: is a ER overload response; is a positive regulation of autophagy
Aspect: biological process
Evidence codes: ISO sequence orthology

Genes annotated directly (3):
- Bcl2l11 (BCL2 like 11): involved in, ISO
- Bid (BH3 interacting domain death agonist): involved in, ISO
- Ddit3 (DNA-damage inducible transcript 3): involved in, ISO
